Disease: autosomal recessive nonsyndromic deafness 88
Species: Mus musculus
Database: Alliance of Genome Resources disease annotations
Description: An autosomal recessive nonsyndromic deafness that has material basis in mutation in the ELMOD3 gene on chromosome 2p11.
Identifier: DOID:0110533
Synonyms: autosomal recessive deafness 88; AUTOSOMAL RECESSIVE NONSYNDROMIC HEARING LOSS 88; DFNB88
Parent terms: is a autosomal recessive nonsyndromic deafness
Evidence codes: IEA electronic annotation; TAS traceable author statement

Associated genes (1):
- Elmod3 (ELMO/CED-12 domain containing 3): implicated, TAS (Elmod3<em1Jili>) PMID:31628468 | implicated via orthology, IEA based on ELMOD3 (Hsa)
